Organism: Rattus norvegicus
Source: Gene Ontology annotations
Aspect: cellular component
Evidence codes: IBA biological aspect of ancestor; IDA direct assay; IEA electronic annotation; ISO sequence orthology

Genes annotated directly (6):
- Nfyb: part of, IDA PMID:7878029; IEA; IBA; ISO
- Nfya: part of, IDA PMID:7878029; IEA; IBA; ISO
- Atf2: part of, IDA PMID:8703044
- Cebpz (CCAAT/enhancer binding protein zeta): part of, IDA PMID:8703044
- Ing2 (inhibitor of growth family, member 2): part of, ISO
- Nfyc: part of, IDA PMID:7878029; IBA; IEA; ISO

GO term: CCAAT-binding factor complex
A heteromeric transcription factor complex that binds to the CCAAT-box upstream of promoters; functions as both an activator and a repressor, depending on its interacting cofactors. Typically trimeric consisting of NFYA, NFYB and NFYC subunits. In Saccharomyces, it activates the transcription of genes in response to growth in a nonfermentable carbon source and consists of four known subunits: HAP2, HAP3, HAP4 and HAP5.
Identifier: GO:0016602
Parent terms: is a RNA polymerase II transcription regulator complex
